# ZNF256 (zinc finger protein 256)

Organism: Homo sapiens
Source: ChEA3 tissue library, other lower GI
Content: genes co-expressed with the factor in samples of this tissue

Co-expressed genes (300):
ANKRD18EP, IFT70A, WDR89, LL22NC03-80A10.6, ZNF137P, ZNF322, B4GALT6, OBI1, KLRA1P, API5, ROCK1, ZNF23, CCSAP, ADO, GRPEL2, DONSON, CREB1, RMDN2, ZNF845, TMF1, RAB11FIP2, FAM220A, MOSMO, EIF2AK3, EPB41L5,
IFT70B, ZNF761, ZNF140, SEC22B, DPY19L4, SMURF2, CTD-2331H12.8, RNF2, ZNF28, GOLM2, CSNK1A1, PGGT1B, BEND3, MOB1A, FAM149B1, AASDHPPT, OR2C3, ZDHHC20, TLCD4-RWDD3, SNX16, ZNF883, ZNF404, TTBK2, RAB40A, TEX21P,
RAP2C, MIER3, ITFG1, RNF14, PIP4P2, STX6, RP5-1173I20.1, VDAC1P8, MFAP3, C3orf38, HDX, PLGLB1, NAB1, TAF5L, TAF1A, ALG10, ARK2N, C2orf69, KLHL42, TMEM128, ZFP90, SHLD2, ALG1L2, C21orf91, XX-CR54.1,
HYCC2, PAXBP1, LDHAL6FP, ZNF518A, RCAN3, SLC30A5, SPTLC1, DENND6A, ROCK1P1, RAB18, FBXW11, HNRNPU, LRRC37A6P, ARHGAP42, TAB3, PEX1, IMPA1, TMEM167A, ERCC8, P2RY1, ZNF816, KLRC4-KLRK1, RP11-496H1.1, ADSS2, MIS12,
ZNF614, HNRNPA1P16, RP5-1021I20.4, RPS6KB1, UHRF2, BMS1P10, ORC3, NANP, ANKRD6, SPIN4, RP11-204M4.2, MRPS31P4, RMP64, BMS1P22, RP11-266K4.1, ZNF702P, GABPA, UBE2Q2, ANKEF1, GNPNAT1, ADCY10P1, CTD-2083E4.5, OSGEPL1, GTF2IP14, EIF2S3,
CPEB2, ERLEC1P1, GNRHR, TSC22D2, THUMPD3, ZNF17, GALNT7, ZNF550, RP11-335G20.7, RRN3, LHX4, CTC-471F3.5, ZNF564, MMADHC, WRN, CYP2U1, PFN1P2, TARDBP, ZNF211, ZNF41, ZNF718, HDHD2, STAT4, NBEAP3, BEND3P1,
NPM1P37, AC011043.1, RP11-160C18.2, DYNC1LI2, ZNF267, ITPRIPL2, TAOK1, PLEKHA2, ACVR2A, ZNF468, RPRD1A, RBM12B, BCLAF3, SMAD1, DDIT4L, SLC6A17, WEE2, NDUFV2P1, USP30, ZSCAN20, RP11-814E24.3, ZBTB1, HERC5, SAP30, ZBED5,
RAB28P5, ACBD3, CCNYL1, LRRC7, CSNK1A1P1, ZNF12, YAP1, RASGRP1, CASP8AP2, CHSY3, RGPD2, CSNK2A1, LRRC37A17P, RP11-1023L17.1, L3HYPDH, TUBGCP3, ZNF816-ZNF321P, SYNJ2BP, SNX18P3, PRDM10, SUCLA2, CTC-459F4.6, RP11-504P24.3, DNAJB14, RXYLT1,
STXBP5, ZNF75D, STXBP4, SEPTIN14P19, ZNF525, RP11-481A20.10, CTD-2062F14.2, PRKRA, GPATCH2L, ZKSCAN2, ZNF823, LNX1, AC007875.2, ZNF112, RP11-815J4.6, ARHGAP11B, ALG10B, LRRC8B, CTD-2104P17.1, RNF103, UBE3A, SLC25A24, RP11-240B13.2, RP11-488L18.4, ZNF229,
C5orf34, ZNF699, POT1, AP5M1, JKAMP, ZNF180, GUSBP1, TMEM260, MAP4K5, ABC14-864958H18.2, MTURN, ZKSCAN7, DRICH1, UMAD1, CBR4, PDE6C, AC009120.3, ANKRD20A19P, FAM91A1, TBCE, ZNF549, MTERF1, CBLL1, ZNF569, CTB-16J4.1,
ZNF721, CC2D2B, ZNF780B, ZRANB1, UTS2B, USP31, ZBTB44, AGGF1, SEPTIN2, ZNF700, NT5DC1, CHRFAM7A, TM4SF18, RAB27B, ATP5F1AP10, FAR2P4, PNRC2, CUL5, CECR7, ATP10D, TFRC, INTS12, NARS2, HAUS6, NOL10,
DUXAP8, ZNF887P, TMC3, CEPT1, FAM184A, STRN, ANKRD18DP, CCDC144NL, BLK, CHM, LEMD3, DDX6, FAR2, ZNF441, OPA1, SEPTIN7, TMED7, SMIM15, ERI1, SNAP23, GPR63, KIAA1549L, ZNF736, ASXL3, RP11-159D12.5
